Organism: Homo sapiens
Source: DSigDB
Evidence: PubChem bioassay activity

Targets (2):
- TDP1 (tyrosyl-DNA phosphodiesterase 1): Potency 11.2202 uM; Potency 12.5893 uM
- GMNN (geminin DNA replication inhibitor): Potency 21.136 uM

Compound: Cinacalcet
